Organism: Gallus gallus
Source: Gene Ontology annotations
Aspect: biological process
Evidence codes: IBA biological aspect of ancestor; IEA electronic annotation

Genes annotated directly (1):
- CEP55 (centrosomal protein 55): involved in, IBA; IEA

Genes annotated directly: involved in, IEA (14):
CHMP1B, CHMP2A, CHMP2B, CHMP3, CHMP4C, CHMP5, CHMP7, IST1, MTMR3, MTMR4, SPG20, VPS4A, VPS4B, ZFYVE19

GO term: midbody abscission
The process by which the midbody, the cytoplasmic bridge that connects the two prospective daughter cells, is severed at the end of mitotic cytokinesis, resulting in two separate daughter cells.
Identifier: GO:0061952
Synonyms: cell separation during cytokinesis; cytokinetic abscission
Parent terms: is a membrane organization; is a mitotic cytokinetic process
